DMRTC2 (DMRT like family C2)
Homo sapiens, ChEA3 tissue library, liver

Content: genes co-expressed with the factor in samples of this tissue

Co-expressed genes (300):
TRGVB, OR10J9P, RP11-21C4.4, NTAN1P3, ZNF619P1, RPL5P13, RP1-139D8.6, RP1-172B20.6, CTD-2007F2.1, ACE3P, SERBP1P2, OR7E18P, GS1-466O4.2, OR4D7P, TRIM60P16, TET1P1, RAB9AP4, DEFB106A, XXBAC-BPG118E17.10, OFD1P18Y, OR7G3, OR5BD1P, NTF6G, CT45A9, XPO6P1,
RP11-1072C15.7, IPPKP1, SPRR2G, RARRES2P5, FGFR3P5, RP11-340I6.4, HAUS6P2, RP11-412B14.2, RP11-220H4.2, FAM231A, RP11-753B7.2, RP11-444B24.2, AC138517.5, RP11-449J3.3, TRAV39, SUPT20HL1, BUB3P1, NDUFA5P1, RP3-340H11.2, RP11-56P9.5, RP11-318I4.2, TRBV6-7, RP11-114H7.2, RP11-93O17.1, SLC25A51P2,
IGKV3D-25, RP11-498E11.2, PSMB11, RP11-302F12.2, KB-1042C11.1, CLIC4P3, RP11-568G20.2, RFPL4AP1, AC008265.2, SNRPEP8, ZNRF4, RP11-44F14.4, SEPTIN7P4, TRAV27, GOLGA2P2Y, RP11-744K17.8, DEFB121, YBX1P5, RP3-520B18.1, NDUFB4P3, SDR9C7, NEFHP1, PAX1, CTB-83J4.3, SIRPD,
BAK1P2, PRR13P7, RP11-742D12.1, CTC-447K7.1, RP11-347H15.3, CTD-2267D19.7, RP11-641A6.8, RPL23AP56, HSPE1P14, AP1B1P1, RP11-536C10.1, RP11-30P21.2, RP11-52B19.1, OR6C7P, RP11-876N24.1, UQCRHP3, H3P41, TRDV3, PES1P2, C1DP2, SUMO1P1, RP11-963H1.1, RP11-320J16.1, RP1-102G20.2, RP11-240E2.2,
OXGR1, RP11-638L3.4, RPS12P10, MUPP, HNRNPLP1, IGLV3-13, TRAV8-1, RP11-334E6.4, TBX22, PCMTD1P1, RP11-405F3.2, RP11-471G13.2, TBL1YP1, RP11-334E6.2, ASB9P1, RP11-106D4.3, CCR12P, RP11-467L19.6, RP11-745I13.1, RP11-74D7.1, AC093716.1, TRAV7, RP11-439E19.6, RPS15AP27, CEACAMP3,
RPSAP71, VSTM1, AC060834.2, HIGD1AP5, RP11-216N21.2, MNDA, RP11-795A2.3, RP11-46I8.4, SPEM2, RP4-673D20.6, CAPSL, ACTR3BP3, GNAI2P1, TRIM49C, FCF1P6, PGDP1, RP3-388M5.8, RPL9P33, RPL14P5, CICP7, RP11-293B20.2, RPL7AP15, NANOGP8, RP11-368M16.10, EDDM3CP,
CTD-2545M3.6, FCN1, PILRA, C1orf185, OR7E22P, RANP8, ZNF705B, SNAP91, CLUHP8, CDC14C, POU5F1P6, RP11-56H16.1, RPSAP73, RP11-380G5.3, PRELID3BP1, MCCD1P1, MTCYBP13, RP11-191A15.2, PCDHB3, CCR3, RP11-430G17.1, TGM6, KCNC1, KRT72, DEFB126,
PPP1R2P5, KRTAP10-1, SPATA31A1, RP11-934B9.3, RP11-275A14.1, CTD-2509G16.1, ZMYND19P1, IL3, RP1-66H9.1, SOX5P1, AC005094.2, IGHV4OR15-8, CD300LB, WARS2P1, RPL32P33, RP11-986G18.3, MED15P6, AP000866.1, DYNLL1P2, IL17F, CLEC4A, CMTM2, ZSWIM5P1, RP11-368J22.2, RP3-477M7.5,
RP11-214J9.1, IGFL1P2, CPNE9, RP11-357G3.1, FCGR3B, AC011380.8, POU2F2, SIRPB1, AC069213.4, ZNF209P, PROK2, HNRNPA3P1, ANAPC10P1, CH17-13I23.2, HIGD1AP16, LST1, CHAT, RP11-509M23.1, ANP32CP, MTND5P2, RBISP1, CMTM1, RP13-672B3.5, RP11-409O11.3, ANKRD62P1,
DCSTAMP, NIFKP1, SIGLEC5, TSBP1, DMRT1, AC025750.7, OR1M1, TRIM63, KRT32, RP3-408N23.4, AC104306.1, PADI2, FAM204BP, RP11-122G18.9, TLR9, TRAV20, RP13-347D8.7, MKRN6P, TRAV2, IFITM10, C19orf38, RP11-597G23.1, APOBEC3A, RP11-27M5.1, OR2R1P,
RP11-330H6.5, C10orf105, RPA4, FAM197Y4, EVI2B, SNRPFP4, B4GALNT2P1, CCNQP1, MRPS18AP1, CKLF-CMTM1, NIFKP3, KRT26, RP13-1056D16.2, TNFSF14, RP11-690D19.4, CD300LF, RP11-44F14.1, SPATA3, ANKDD1B, RP11-363I22.3, MSC, Z69890.1, CTSS, SNRPCP19, AC093850.1,
TRBV3-1, C1orf56, RAP2B, RP11-579D7.8, GHC-210E9.2, RP11-33E15.1, LRRK2, TRAV26-1, SELL, TRBV5-1, CYCSP2, AC007325.1, BNIP3P11, MTND4P11, GPR22, RPL21P103, SRCIN1, HADHAP1, MYLK, RPS2P52, CD52, RPL23AP39, RP11-697E23.1, RPL21P127, CCNB2P1
